GO term: fructosyl-amino acid oxidase activity
Species: Aspergillus nidulans FGSC A4
Database: Gene Ontology annotations
Description: Catalysis of the reaction: fructosyl-amino acid + O2 = corresponding amino acid + glucosone + H2O2.
Identifier: GO:0051700
Synonyms: FAOD activity
Parent terms: is a oxidoreductase activity, acting on the CH-NH group of donors, oxygen as acceptor
Aspect: molecular function
Evidence codes: IBA biological aspect of ancestor

Genes annotated directly (1):
- ANIA_08982 (protein alcU): enables, IBA
